Organism: Caenorhabditis elegans
Source: WormEnrichr library Coexpression Predicted GO Molecular Function 2018
Set type: genes predicted for the term from their co-expression with genes already linked to it

Genes (126):
cal-1 his-35 R06C1.4 slc-25A10 mev-1 sdhd-1 rnh-1.0 tomm-20 hpo-18 rps-29 dlc-3 C14B9.10 Y22D7AL.10 Y48A6B.3 tin-10 tin-13 Y47D3A.21 C46G7.1 M106.7 C07H6.2 sec-61.B vha-1 snr-7 B0250.5 dnj-21
atp-5 rpl-30 lsm-8 mrps-11 gtf-2A2 ucr-11 his-71 F49C12.12 garr-1 ife-2 dlc-2 fkb-1 fkb-2 ufc-1 eif-1 rab-19 rpb-11 cri-2 lsm-4 sod-1 ndx-8 rnp-3 snai-1 T27E9.2 snr-1
emg-1 ubc-16 ndx-4 taf-13 nxt-1 F37F2.2 rpb-7 R07E4.3 mai-2 F26D11.1 znf-593 mrps-6 ubc-14 arx-7 lsm-3 cyn-1 asg-2 F58F12.1 cex-2 moc-6 C47G2.3 snr-5 djr-1.1 F45H10.2 cyn-3
rpb-10 T02H6.11 Y82E9BR.3 ndus-8 pfn-3 iscu-1 mpc-2 alkb-1 sucl-1 vha-9 lsm-7 snrp-3 rpb-6 aprt-1 mxl-1 mtss-1 cyc-2.1 apc-11 natb-1 nduf-7 txdc-17 Y39B6A.3 mrpl-16 rpc-11 trx-4
mpc-1 tppp-1 asg-1 C27F2.4 rpb-8 lsm-5 sdhb-1 eif-3.K snr-3 baf-1 sec-61.G lsm-1 ubc-18 rbx-1 dlc-1 rpb-12 C49H3.3 mrpl-13 dpy-30 snu-13 rsp-4 trpp-5 aqp-9 ned-8 dpm-1
exc-9

Gene set: oxidoreductase activity, acting on diphenols and related substances as donors, cytochrome as acceptor (GO:0016681)
